# SAA2

Organism: Homo sapiens
Source: miEAA, NPInter mature

microRNAs (12):
hsa-miR-103b, hsa-miR-1913, hsa-miR-2278, hsa-miR-3125, hsa-miR-3143, hsa-miR-324-3p, hsa-miR-376c-3p, hsa-miR-4324, hsa-miR-518c-3p, hsa-miR-532-3p, hsa-miR-759, hsa-miR-942-5p
